translation initiation factor binding
Homo sapiens, Gene Ontology annotations

Binding to a translation initiation factor, any polypeptide factor involved in the initiation of ribosome-mediated translation.

Identifier: GO:0031369
Parent terms: is a protein binding
Child terms with annotated genes: eukaryotic initiation factor 4E binding (10); eukaryotic initiation factor 4G binding (1); eukaryotic initiation factor eIF2 binding (4)
Aspect: molecular function
Evidence codes: EXP inferred from experiment; IBA biological aspect of ancestor; IDA direct assay; IEA electronic annotation; IPI physical interaction; ISS sequence or structural similarity; TAS traceable author statement

Genes annotated directly (16):
- FMR1 (fragile X messenger ribonucleoprotein 1): enables, IPI with EIF5 PMID:24658146
- EIF2B4 (eukaryotic translation initiation factor 2B subunit delta): enables, ISS
- POLR2D (RNA polymerase II subunit D): enables, IBA
- EIF2S2 (eukaryotic translation initiation factor 2 subunit beta): enables, IBA
- EIF3F (eukaryotic translation initiation factor 3 subunit F): enables, IEA; IBA
- EIF4EBP1 (eukaryotic translation initiation factor 4E binding protein 1): enables, IPI with EIF4E2 PMID:17368478; EXP (has input UniProtKB:P63073) PMID:9453748
- ZPR1 (ZPR1 zinc finger): enables, IPI with EEF1A1 PMID:9852145; IEA
- DDX3X (DEAD-box helicase 3 X-linked): enables, IDA PMID:22323517; IDA PMID:22872150
- DAPL1 (death associated protein like 1): enables, ISS
- TRIM32 (tripartite motif containing 32): enables, ISS; IEA
- RPS24 (ribosomal protein S24): enables, ISS
- GLE1 (GLE1 RNA export mediator): enables, IBA
- TBL2 (transducin beta like 2): enables, IPI with EIF2S1 PMID:25393282
- EIF4G1 (eukaryotic translation initiation factor 4 gamma 1): enables, TAS (has input EIF3E) PMID:25765080
- LARP1 (La ribonucleoprotein 1, translational regulator): enables, IDA PMID:24532714
- EIF2B5 (eukaryotic translation initiation factor 2B subunit epsilon): enables, IEA; ISS; IBA

Genes annotated directly: enables, IEA (6):
- SYT11 (synaptotagmin 11)
- EIF3M (eukaryotic translation initiation factor 3 subunit M)
- EIF3B (eukaryotic translation initiation factor 3 subunit B)
- EIF3C (eukaryotic translation initiation factor 3 subunit C)
- EIF3CL (eukaryotic translation initiation factor 3 subunit C like)
- LIN28A (lin-28 RNA binding posttranscriptional regulator A)

Further genes annotated to more specific terms (11):
EIF5, EIF4EBP3, ANGEL1, PPP1R15B, C8orf88, PPP1R15A, OTX2, NCK1, EIF4EBP2, HHEX, EIF4E
